GO term: cGMP biosynthetic process
Species: Arabidopsis thaliana
Database: Gene Ontology annotations
Description: The chemical reactions and pathways resulting in the formation of cyclic GMP, guanosine 3',5'-phosphate.
Identifier: GO:0006182
Synonyms: cGMP anabolism; cGMP biosynthesis; cGMP formation; cGMP synthesis
Parent terms: is a purine ribonucleotide biosynthetic process; is a cyclic nucleotide biosynthetic process; is a cGMP metabolic process
Aspect: biological process
Evidence codes: IDA direct assay; IEA electronic annotation; IMP mutant phenotype

Genes annotated directly (2):
- GC1: involved in, IDA PMID:12482758
- AT1G47370 (Toll-Interleukin-Resistance (TIR) domain family protein): involved in, IMP PMID:35597242

Genes annotated directly: involved in, IEA (4):
- PEPR1 (PEP1 receptor 1)
- WAKL10 (WALL ASSOCIATED KINASE (WAK)-LIKE 10)
- NOGC1 (flavin containing monooxygenase FMO GS-OX-like protein)
- PSKR1 (phytosulfokin receptor 1)
